Organism: Danio rerio
Source: Gene Ontology annotations
Aspect: biological process
Evidence codes: IBA biological aspect of ancestor

Genes annotated directly (1):
- pnp6 (purine nucleoside phosphorylase 6): involved in, IBA

GO term: deoxyguanosine catabolic process
The chemical reactions and pathways resulting in the breakdown of deoxyguanosine, a nucleoside consisting of the base guanine and the sugar deoxyribose.
Identifier: GO:0006161
Synonyms: deoxyguanosine breakdown; deoxyguanosine catabolism; deoxyguanosine degradation
Parent terms: is a 2'-deoxyribonucleoside catabolic process; is a purine deoxyribonucleoside catabolic process
